Ribosomal protein S6 kinase alpha-2 (RSK2)
Therapeutic Target Database, literature-reported target

Gene: RPS6KA2
Synonyms: pp90RSK3; p90RSK2; p90-RSK 2; S6K-alpha-2; Ribosomal S6 kinase 3; RSK3; RSK-3; MAPKAPK1C; MAPKAPK-1c; MAPKAP kinase 1c; MAPK-activated protein kinase 1c; MAP kinase-activated protein kinase 1c; 90 kDa ribosomal protein S6 kinase 2
Class: Kinase
EC number: EC 2.7.11.1
Function: May function as tumor suppressor in epithelial ovarian cancer cells. Serine/threonine-protein kinase that acts downstream of ERK (MAPK1/ERK2 and MAPK3/ERK1) signaling and mediates mitogenic and stress-induced activation of transcription factors, regulates translation, and mediates cellular proliferation, survival, and differentiation.

Drugs by highest clinical status
Preclinical: BI-D1870 (inhibitor)
Investigative: PMID22564207C25b (inhibitor)
